Transcription factor: ZNF304 (zinc finger protein 304)
Species: Homo sapiens
Database: ChEA3 tissue library, ovary
Content: genes co-expressed with the factor in samples of this tissue

Co-expressed genes (300):
ZNF772, ZNF543, RP11-535M15.2, ZFX, ZNF649, GOLPH3L, FAM124B, ZNF480, ZNF227, EVC2, ZNF776, AC006427.2, ZNF17, ZNF808, ZNF559-ZNF177, ZNF836, NANOGP1, NR1D2, USP9X, CARS1P2, AC006116.22, ZNF606, PHKA1P1, ZNF436, RP11-687F6.4,
ATP5F1AP7, ZNF69, ZNF736, RP11-271C24.3, RP11-694O4.1, ZNF419, COG7, ZNF570, RP11-334E6.2, ZNF845, TRBV5-2, ZNF28, CHRND, ZNF420, RPL22P11, TRBVA, ZNF701, RP11-795H16.2, DTX3L, RP11-420H19.2, ZNF548, HMGB3P27, BCAP31P1, SYT14P1, ST13P20,
FAM86EP, PTMAP6, ZIK1, RP11-185N2.1, SAMD9, RETREG3, MTND1P29, ZNF721, RDH8, RP11-457K10.2, ZNF564, FAM90A22, CPQ, ZNF630, ZNF525, RPL19P18, RP11-346M5.1, DPPA2P4, ZNF43, ZNF160, KLHL38, SETP9, CTD-2593A12.4, UBE2Q2P10, KIAA0232,
ZNF551, ZNF121, RP11-9J18.1, RP11-805L22.2, SDCBPP1, RP3-437C15.1, RP11-351I21.7, ZNF607, ZNF611, AC005822.1, PCMTD1, MAP10, NMNAT1P5, SMIM8, ZRSR2P1, OR5AP2, SNX25P1, PCMTD2, AKTIP, WDR70, RP11-2H8.4, GPATCH2, FAM184A, RP11-211A18.2, SP1,
BTF3P12, ZNF134, MAN1A2, CTD-2013N17.1, ALG1L6P, HLA-T, NDUFB5P1, MGA, RPS6P2, RP11-403E24.1, HSPE1P10, RP11-894J14.5, ZNF610, ZYG11B, SPATA6L, RP11-161H23.10, SUDS3, AC005251.3, LTV1P1, AP004289.1, NMD3P1, ZNF880, RPL5P14, PCDHGB6, DCAF10,
AMER3, MTX2, VN1R85P, DR1, APOBEC3G, MPP7, EPC1, RP11-266K4.1, CTD-2012J19.1, RP11-404P21.8, RP11-357G3.2, SUDS3P1, SYNJ2BP, ZNF322, VCPIP1, NUP160, GFAP, PPP1R3C, C3, ZNF141, RP11-216N14.7, RP5-1047A19.6, PSPC1P1, ZNF700, STMN4,
ZNF252P, ZNF460, CTD-2245F17.3, POGLUT2P1, GLP1R, STARD8, LA16C-60G3.8, HSPD1P9, OR5M6P, ZNF561, EXOC1, ZNF432, PUM1, AC004945.1, ZNF260, IFT56, FHIP2A, CTD-2623N2.3, RASA2, PRELID2, RP5-1198O20.5, ADD3, ZNF415, AC093162.5, ITGB3BP,
ZNF813, NPHP1, RP13-39P12.2, MTND5P28, RAB28, KRABD1, ZNF532, SGCD, FBXL5, FMO8P, ATPAF1, ANGPTL1, ANKIB1, ZNF33B, NEK4, ZNF626, RASSF9, GOLGA2P3Y, ARHGAP42P4, TTC12, ZNF616, RNF5P1, ZNF181, ENPP7P10, CBLB,
RNPC3, OTUD4P1, DRC3, DCAF13P1, ZNF518B, RP11-553K23.2, HSP90AB7P, FRG2C, ARHGAP32, CTAGE9, WDR48, FNIP1, TMEM170A, KRT42P, MFAP3, KCTD9P5, ZMYM4, RP11-162O14.1, RP11-162O14.2, ZNF805, HIPK3, DIPK2A, RP11-196I18.3, ATL3, ZNF528,
ZNF81, THAP6, SLC24A2, BMPR1AP1, AC006014.7, STAG3L4, EXOC4, MATR3, KCTD10P1, RP11-618P13.1, GMPS, AP004289.2, SLC24A3, TSLIG2, ACMSD, CCDC17, COX7B, ZSCAN18, ZNF718, RP13-75G22.1, H1-1, TGIF2, RP11-453E17.4, RCC2P6, MAP3K4,
BANF2, RP11-347C18.1, ZNF14, AHNAK, BEND7, RPL23AP81, TIFA, FGF10, RCAN3, ZNF350, ZNF587, ORC2, DNAJC17, PABPC1P11, FRG1KP, ZNF844, BRAFP1, ZNF264, FZD3, AC073264.10, RP11-624J6.2, OTUD7B, PSMA2P1, MCUB, ZBTB10,
PHKB, MSMP, RP11-567M21.3, MYLK2, ZNF785, DPCD, TC2N, MTCYBP32, ZNF234, ZNF792, STON2, ZNF148, AC084219.2, NCKAP1, ALG14, MARK2P8, FBXL17, SLC68A2P, ETNK1, WDR7, RP11-463D19.2, ZFP37, ZNF146, BAIAP2L1, ZNF737
